Gene set: LINC00639
Species: Homo sapiens
Database: Enrichr library lncHUB lncRNA Co-Expression
Set type: genes whose expression correlates most with the named gene across public RNA-seq samples
Resource: https://amp.pharm.mssm.edu/lnchub/

Genes (100):
- NCAM1 (neural cell adhesion molecule 1)
- CLDND1 (claudin domain containing 1)
- TPPP (tubulin polymerization promoting protein)
- SLAIN1 (SLAIN family member 1)
- KLHL32 (kelch like family member 32)
- CNTNAP4 (contactin associated protein family member 4)
- QKI (QKI, KH domain containing RNA binding)
- RUFY3 (RUN and FYVE domain containing 3)
- MOG (myelin oligodendrocyte glycoprotein)
- OTUD7A (OTU deubiquitinase 7A)
- GPM6B (glycoprotein M6B)
- HAPLN2 (hyaluronan and proteoglycan link protein 2)
- MAPK8IP1 (mitogen-activated protein kinase 8 interacting protein 1)
- PCDHGB7 (protocadherin gamma subfamily B, 7)
- NLGN3 (neuroligin 3)
- PCDHGA1 (protocadherin gamma subfamily A, 1)
- PCDHGA5 (protocadherin gamma subfamily A, 5)
- DTNA (dystrobrevin alpha)
- PCDHGA6 (protocadherin gamma subfamily A, 6)
- CMTM5 (CKLF like MARVEL transmembrane domain containing 5)
- DPYSL2 (dihydropyrimidinase like 2)
- MBP (myelin basic protein)
- PCDHGA3 (protocadherin gamma subfamily A, 3)
- ELAVL3 (ELAV like RNA binding protein 3)
- B3GAT1 (beta-1,3-glucuronyltransferase 1)
- NRCAM (neuronal cell adhesion molecule)
- MVB12B (multivesicular body subunit 12B)
- DNER (delta/notch like EGF repeat containing)
- CTNND2 (catenin delta 2)
- DPP6 (dipeptidyl peptidase like 6)
- ADGRB3 (adhesion G protein-coupled receptor B3)
- LRRC4C (leucine rich repeat containing 4C)
- KCNJ10 (potassium inwardly rectifying channel subfamily J member 10)
- MTURN (maturin, neural progenitor differentiation regulator homolog)
- ERMN (ermin)
- MLC1 (modulator of VRAC current 1)
- PCDHGA11 (protocadherin gamma subfamily A, 11)
- PCDHGC3 (protocadherin gamma subfamily C, 3)
- PCDHGA8 (protocadherin gamma subfamily A, 8)
- SYT11 (synaptotagmin 11)
- AMER2 (APC membrane recruitment protein 2)
- APBB1 (amyloid beta precursor protein binding family B member 1)
- TMEM235 (transmembrane protein 235)
- CNP (2',3'-cyclic nucleotide 3' phosphodiesterase)
- DENND5A (DENN domain containing 5A)
- SEC14L5 (SEC14 like lipid binding 5)
- FGF1 (fibroblast growth factor 1)
- ASTN1 (astrotactin 1)
- PCDHGB6 (protocadherin gamma subfamily B, 6)
- MOBP (myelin associated oligodendrocyte basic protein)
- STMN4 (stathmin 4)
- FAM168A (family with sequence similarity 168 member A)
- FAM219A (family with sequence similarity 219 member A)
- PCDHGA10 (protocadherin gamma subfamily A, 10)
- PCDHGB5 (protocadherin gamma subfamily B, 5)
- GNAO1 (G protein subunit alpha o1)
- PCDHGB2 (protocadherin gamma subfamily B, 2)
- FAM131B (family with sequence similarity 131 member B)
- TMOD2 (tropomodulin 2)
- PLEKHB1 (pleckstrin homology domain containing B1)
- APLP1 (amyloid beta precursor like protein 1)
- PCDHGA9 (protocadherin gamma subfamily A, 9)
- CNTN2 (contactin 2)
- PRR18 (proline rich 18)
- FMN2 (formin 2)
- MAG (myelin associated glycoprotein)
- HEPACAM (hepatic and glial cell adhesion molecule)
- LMTK1 (lemur tail kinase 1)
- KIF1A (kinesin family member 1A)
- SEPTIN8 (septin 8)
- FEZ1 (fasciculation and elongation protein zeta 1)
- FAM171B (family with sequence similarity 171 member B)
- TTYH2 (tweety family member 2)
- LHFPL4 (LHFPL tetraspan subfamily member 4)
- TMEM144 (transmembrane protein 144)
- PCDHGB3 (protocadherin gamma subfamily B, 3)
- PCDHGB1 (protocadherin gamma subfamily B, 1)
- PAQR6 (progestin and adipoQ receptor family member 6)
- PCDHGC4 (protocadherin gamma subfamily C, 4)
- DNAJC18 (DnaJ heat shock protein family (Hsp40) member C18)
- GDI1 (GDP dissociation inhibitor 1)
- PCDHGC5 (protocadherin gamma subfamily C, 5)
- NALCN (sodium leak channel, non-selective)
- ABCA2 (ATP binding cassette subfamily A member 2)
- APC2 (APC regulator of Wnt signaling pathway 2)
- PPP2R2B (protein phosphatase 2 regulatory subunit Bbeta)
- GPRC5B (G protein-coupled receptor class C group 5 member B)
- PCDHGA4 (protocadherin gamma subfamily A, 4)
- SEPTIN4 (septin 4)
- RASSF2 (Ras association domain family member 2)
- CLASP2 (cytoplasmic linker associated protein 2)
- GPR62 (G protein-coupled receptor 62)
- MAP6D1 (MAP6 domain containing 1)
- PLP1 (proteolipid protein 1)
- PCDHGA2 (protocadherin gamma subfamily A, 2)
- VXN (vexin)
- PCDHGA7 (protocadherin gamma subfamily A, 7)
- PCDHGB4 (protocadherin gamma subfamily B, 4)
- PCDHGA12 (protocadherin gamma subfamily A, 12)
- SLCO1A2 (solute carrier organic anion transporter family member 1A2)
